GO term: sodium ion export across plasma membrane
Species: Canis lupus familiaris
Database: Gene Ontology annotations
Description: The directed movement of sodium ions from inside of a cell, across the plasma membrane and into the extracellular region.
Identifier: GO:0036376
Synonyms: sodium ion export from cell
Parent terms: is a sodium ion transmembrane transport; is a export across plasma membrane
Aspect: biological process
Evidence codes: IBA biological aspect of ancestor; IEA electronic annotation

Genes annotated directly (2):
- ATP4A (ATPase H+/K+ transporting subunit alpha): involved in, IEA; IBA
- ATP1A1 (ATPase Na+/K+ transporting subunit alpha 1): involved in, IEA; IBA

Genes annotated directly: involved in, IBA; IEA (4):
- ATP12A (ATPase H+/K+ transporting non-gastric alpha2 subunit)
- ATP1B1 (ATPase Na+/K+ transporting subunit beta 1)
- ATP1B3 (ATPase Na+/K+ transporting subunit beta 3)
- ATP4B (ATPase H+/K+ transporting subunit beta)

Genes annotated directly: involved in, IEA (4):
- ATP1B2 (ATPase Na+/K+ transporting subunit beta 2)
- ATP1A2 (ATPase Na+/K+ transporting subunit alpha 2)
- ATP1A3 (ATPase Na+/K+ transporting subunit alpha 3)
- SLC4A4 (solute carrier family 4 member 4)
